Organism: Drosophila melanogaster
Source: FlyBase phenotype annotations (phenotypic class, or the anatomical structure affected) (part 2 of 2)
Aspect: phenotypic class

Genes whose perturbation gives this phenotype, continued:
- sty: sty<Δ64> (recessive) PMID:9458049; sty<G5> (recessive) PMID:7789267; sty<F7> (recessive) PMID:7789267; 5 more
- ida: ida<unspecified> (recessive) PMID:7789770
- Ino80: Ino80<psg25> PMID:24468295
- l(3)3450-P: l(3)3450-P<O5> (recessive)
- Delta: Delta<9K> PMID:8244012
- Zw10: Zw10<17> (recessive) PMID:8794856; Zw10<16> (recessive) PMID:8794856; Zw10<4> (recessive) PMID:8794856; 2 more
- l(3)S023809: l(3)S023809<S023809> (recessive)
- l(3)S096003b: l(3)S096003b<S096003b> (recessive) PMID:9409831
- l(2)C43: l(2)C43<C43> (recessive) PMID:9409836
- Cand1: Cand1<16> PMID:20691177
- Hip14: Hip14<1> (recessive) PMID:18158335
- chb: chb<P4> (recessive) PMID:10899121
- Uba5: Uba5<A>; Uba5<B>
- pnut: pnut<XP> (recessive) PMID:8181057
- for: for<lsR172> (recessive) PMID:2509284; for<lsR92> (recessive) PMID:2509284; for<lsR184> (recessive) PMID:2509284
- sno: sno<1> (heat sensitive)
- slmb: slmb<1> PMID:9461217; slmb<00295> PMID:16880123; slmb<41> (recessive, cold sensitive) PMID:10781936; 1 more
- l(3)DTS6: l(3)DTS6<1> (dominant, heat sensitive) PMID:4349421
- Atg13: Atg13<unspecified> (recessive) PMID:19225150; Atg13<Δ74> (recessive) PMID:19225150; Atg13<Δ81> (recessive) PMID:19225150
- Dhc64C: Dhc64C<6-10> PMID:12686593
- l(3)68Bc: l(3)68Bc<1> (recessive) PMID:3082712
- l(3)S097907a: l(3)S097907a<S067712a> (recessive) PMID:9409831; l(3)S097907a<S074107b> (recessive) PMID:9409831
- spin: spin<Δ2b> (recessive) PMID:12408844; spin<EP822> (recessive) PMID:12408844; spin<k09905> (recessive) PMID:12408844; 2 more
- sbb: sbb<k00702> (recessive) PMID:10880478; sbb<324> (recessive) PMID:11404331; sbb<03432> (recessive) PMID:10880478; 6 more
- Cyp18a1: Cyp18a1<1> PMID:21145504
- l(3)67BDa: l(3)67BDa<14> PMID:3136051; l(3)67BDa<18> PMID:3136051; l(3)67BDa<2> PMID:3136051; 7 more
- Rab8 (Rab8): Rab8<1> PMID:22213802
- Notum: Notum<I6> (recessive) PMID:12000788
- sqh: sqh<1> PMID:1905980
- l(3)R102 (lethal of Roberts 102): l(3)R102<1> PMID:825718
- Slik: Slik<1> (recessive) PMID:15371338
- l(3)S057706b: l(3)S057706b<S057706b> (recessive) PMID:9409831
- tx-like: tx-like<As1> (recessive)
- l(3)R88: l(3)R88<1> PMID:825718
- l(1)G0451: l(1)G0451<G0451>
- lgr: lgr<fg> (recessive) PMID:11342381
- qm: qm<15.1> (recessive) PMID:9611212
- vg: vg<RpL32.PZ> (somatic clone) PMID:17634191
- l(4)102CDq: l(4)102CDq<1> (recessive) PMID:4208793; l(4)102CDq<1> (recessive)
- Ras85D (Ras oncogene at 85D): Ras85D<V12.UAS> PMID:16938866; Ras85D<KP> PMID:19840402
- l(3)S073002a: l(3)S073002a<S132304a> (recessive) PMID:9409831
- l(2)DTS4: l(2)DTS4<1> (dominant, heat sensitive)
- Ptp69D: Ptp69D<10A1> (heat sensitive)
- Set8: Set8<EY04668> (recessive) PMID:15681608
- Sox14: Sox14<Δ15> PMID:19881505; Sox14<Δ13> PMID:19881505
- l(4)102CDk (lethal (4) 102CDk): l(4)102CDk<1> (recessive) PMID:4208793; l(4)102CDk<1> (recessive); l(4)102CDk<4> (recessive) PMID:4208793; 7 more
- l(3)S132214: l(3)S132214<S132214> (recessive) PMID:9409831
- l(3)77ABf: l(3)77ABf<K6> (recessive) PMID:10581285; l(3)77ABf<N1> (recessive) PMID:10581285; l(3)77ABf<Y1> (recessive) PMID:10581285; 1 more
- CadN: CadN<Δ18A> PMID:16123134
- l(3)68Bf: l(3)68Bf<1> PMID:825718
- Cyp303a1: Cyp303a1<ck1> PMID:31422152; Cyp303a1<AS96> PMID:31422152
- Hsc70-4 (Heat shock protein 70 cognate 4): Hsc70-4<03550> (recessive) PMID:9335599; Hsc70-4<Δ19> (recessive) PMID:11395008
- efe: efe<89> (recessive) PMID:9283598; efe<23> (recessive) PMID:9283598; efe<11> (recessive) PMID:9283598; 1 more
- Nop60B: Nop60B<k06308> (recessive) PMID:9829824
- l(3)S041608: l(3)S041608<S041608> (recessive) PMID:9409831
- l(3)3450-C: l(3)3450-C<C6> (recessive)
- Uba1: Uba1<B1> PMID:19366732
- l(3)87Bf: l(3)87Bf<S141803b> (recessive) PMID:9409831
- Myd88: Myd88<kra-56> PMID:28373203
- l(3)S146901: l(3)S146901<S146901> (recessive) PMID:9409831
- l(1)2Bl: l(1)2Bl<2> (recessive) PMID:2499512
- Itpr: Itpr<05616> (recessive) PMID:11333238; Itpr<05616> (recessive) PMID:9273145
- boca: boca<1> (recessive) PMID:12581524
- Rab2: Rab2<Δ1> PMID:29940804
- l(3)S146604b: l(3)S146604b<S146604b> (recessive) PMID:9409831
- Cdk1: Cdk1<E10> (recessive) PMID:8405984; Cdk1<E1-23> (recessive) PMID:8405984; Cdk1<B47> (recessive) PMID:8405984; 5 more
- l(1)10Bh: l(1)10Bh<1>
- l(3)S034305: l(3)S034305<S034305> (recessive) PMID:9409831
- l(1)TK127: l(1)TK127<1> (recessive) PMID:1516819
- Actn: Actn<G0100>
- egh: egh<6> (recessive) PMID:4631596; egh<11> (recessive) PMID:4631596; egh<7> (recessive) PMID:9012507; 10 more
- wg: wg<l-12> (heat sensitive) PMID:8608866; wg<Cir2> (recessive) PMID:12324945; wg<P> (recessive) PMID:8262072; 11 more
- l(3)S116415: l(3)S116415<S116415> (recessive) PMID:9409831
- l(3)82EFb (lethal (3) 82EFb): l(3)82EFb<T19> (recessive)
- l(1)dd3: l(1)dd3<1> (recessive) PMID:2499512; l(1)dd3<1>
- l(3)S062118b: l(3)S062118b<S062118b> (recessive) PMID:9409831
- Hr38: Hr38<56> (recessive) PMID:9649534; Hr38<g36> (recessive)
- Jarid2 (Jumonji, AT rich interactive domain 2): Jarid2<e03131> (recessive) PMID:17970746
- Etf-QO: Etf-QO<37> PMID:8056304
- awd: awd<b3> (recessive) PMID:2849580; awd<KRS6> (recessive) PMID:8806830; awd<KRm3> (recessive) PMID:7559441; 10 more
- l(3)S005343: l(3)S005343<S005343> (recessive) PMID:9409831
- TBPH: TBPH<DD96> PMID:23307927; TBPH<G2> PMID:22870402
- cos: cos<7> PMID:8307322
- l(3)S103414: l(3)S103414<S103414> (recessive) PMID:9409831
- Pgk: Pgk<T63> (recessive) PMID:8001779
- tu-mwh: tu-mwh<1>
- l(1)16Fl: l(1)16Fl<3014> (recessive) PMID:2116353
- Mmp2: Mmp2<W307stop> PMID:16210248; Mmp2<A218V> PMID:12530966
- l(3)S092006b: l(3)S092006b<S092006b> (recessive) PMID:9409831
- Traf4: Traf4<L2> PMID:17139248
- e(y)3: e(y)3<G0283>; e(y)3<G0084>; e(y)3<G0266>
- Hrs: Hrs<D28> PMID:22160599
- galla-1: galla1<Δ182> (heat sensitive) PMID:25065591
- Prosbeta6: Prosβ6<1> (dominant, heat sensitive) PMID:4349421; Prosβ6<1> (dominant, heat sensitive) PMID:9872961
- Hph: Hph<9> PMID:16179946
- sd: sd<13> (recessive) PMID:15126402; sd<13> (recessive) PMID:1706292; sd<13> (recessive); 11 more
- gro (groucho): gro<E107> (recessive) PMID:8565827
- gig (gigas): gig<192> (somatic clone) PMID:15843412
- l(3)S138815: l(3)S138815<S138815> (recessive) PMID:9409831
- l(1)ds9: l(1)ds9<1> (recessive) PMID:2499512
- AP-2alpha: AP-2α<06694> (recessive) PMID:9205135; AP-2α<06694> (recessive) PMID:9118220
- Myc: Myc<PG45> (recessive) PMID:16260605; Myc<PL35> PMID:20885789
- trol: trol<G0181>; trol<G0211>; trol<G0023>
- Ada3: Ada3<2> PMID:17967867; Ada3<3> PMID:17967867; Ada3<Δ6> PMID:17967867; 2 more
- snama: snama<1> (recessive) PMID:16547096
- l(2)talc: l(2)talc<k10622> PMID:8224829
- l(3)S095108b: l(3)S095108b<S095108b> (recessive) PMID:9409831
- Npc1b: Npc1b<R9-28> (recessive) PMID:2499512
- sub: sub<Dub> (recessive, heat sensitive) PMID:8005447
- Drice: Drice<Δ1> PMID:16887831
- bur: bur<e10> (recessive) PMID:16322525
- crm: crm<sa2> (recessive) PMID:5713611; crm<sa> (recessive) PMID:5713611
- sgg: sgg<G0335>; sgg<G0183>
- Bap170: Bap170<Δ135> (recessive) PMID:18573871; Bap170<Δ115> (recessive) PMID:18573871
- tutl: tutl<k14703> PMID:19686588
- brn: brn<l.6P6> PMID:12130631
- Rpn6: Rpn6<20F> (recessive) PMID:12426099
- l(1)air2: l(1)air2<1> (recessive) PMID:1907895
- Deaf1: Deaf1<unspecified> (recessive) PMID:12112874
- park: park<P23> PMID:20869429; park<Δ21> PMID:15073152
- l(3)68Ba (lethal (3) 68Ba): l(3)68Ba<1> (recessive) PMID:3082712
- Tom: Tom<105> (recessive) PMID:10662650; Tom<8> (recessive) PMID:10662650
- ben: ben<1> (recessive) PMID:8320599; ben<P2> (recessive) PMID:8320599
- ash1: ash1<10> (recessive) PMID:8725238; ash1<21> (recessive) PMID:8725238
- ttv: ttv<00681b> PMID:19571145
- l(1)6Eb: l(1)6Eb<2> (recessive) PMID:2499512
- fbl: fbl<2> (recessive) PMID:11238410; fbl<3> (recessive) PMID:11238410; fbl<1> PMID:20493851; 1 more
- S(CycE[JP])E9S1: S(CycE<JP>)E9S1<E9S1> (recessive) PMID:15454540
- N: N<l1N-ts1> (heat sensitive) PMID:21765394; N<Ax-59d> PMID:7954794; N<Ax-M2> PMID:28305413; 16 more
- ash2: ash2<I1> PMID:12068954; ash2<I1> PMID:12626737; ash2<16> (recessive) PMID:8889525; 9 more
- Med: Med<2> (recessive) PMID:7705627; Med<4> (recessive) PMID:7705627; Med<3> (recessive) PMID:7705627
- l(3)R112: l(3)R112<1> PMID:825718
- l(3)S059403: l(3)S059403<S059403> (recessive) PMID:9409831
- puf: puf<A459> PMID:24173801
- Zn72D: Zn72D<43S2> (recessive) PMID:15454540
- hh (hedgehog): hh<Mrt> (recessive) PMID:7867491
- mib1 (mind bomb 1): mib1<EY09780> (recessive) PMID:15760269; mib1<EY09780> PMID:15930117; mib1<EY09780> PMID:16093323
- l(3)82Da: l(3)82Da<T21> (recessive)
- l(1)G0452: l(1)G0452<G0452>
- Kat60: Kat60<17A> PMID:24550114
- brc: brc<6>; brc<6> (recessive) PMID:2503417
- Lsm11: Lsm11<c02047> (recessive) PMID:19620235
- subdued: subdued<Δ5265> PMID:25505177
- Scm: Scm<Suz302> (recessive) PMID:9755199; Scm<ET50> (recessive) PMID:9755199; Scm<M36> (recessive) PMID:9755199; 1 more
- Nrx-1: Nrx-1<273> PMID:17785181
- Idh3b: Idh3b<1> PMID:10983989
- l(1)1Bb: l(1)1Bb<19> (recessive) PMID:2499512
- crq: crq<KG01679> PMID:15907156
- l(3)3450-E: l(3)3450-E<F3> (recessive)
- vib: vib<S110416> PMID:16684816
- flw: flw<G0172> PMID:23555310
- l(1)TK228: l(1)TK228<1> (recessive) PMID:1516819
- Antp: Antp<23> (recessive) PMID:2879223
- Cp190: Cp190<ΔM.Ubi-p63E> (recessive) PMID:14996941; Cp190<Ubi-p63E.PB> (recessive) PMID:14996941
- crc: crc<1> (recessive)
- mTor: mTor<A948V> (recessive) PMID:16219781; mTor<R97C> (recessive) PMID:16219781; mTor<W1251R> (recessive) PMID:16219781; 1 more
- pix: pix<L24> (recessive) PMID:16291791
- DCP2: DCP2<tb> (recessive)
- Atg6: Atg6<00096> (recessive)
- Sec8: Sec8<KG02723> PMID:16351720
- l(3)S050620: l(3)S050620<S050620> (recessive) PMID:9409831
- GlcAT-P (Glucuronyltransferase P): GlcAT-P<brv3> PMID:22132223; GlcAT-P<1> PMID:22132223; GlcAT-P<brv1> PMID:22132223; 1 more
- kkv: kkv<unspecified> (somatic clone) PMID:15747378
- lkd: lkd<fg> (recessive) PMID:11342381
- pky: pky<loc> (recessive) PMID:11342381
- CG7065: CG7065<A>
- l(3)S101801b: l(3)S101801b<S101801b> (recessive) PMID:9409831
- lnr: lnr<fg> (recessive) PMID:11342381
- MetRS-m: MetRS-m<FB> PMID:22448145
- Sc2: Tecr<1> (recessive) PMID:1916243
- Diap1 (Death-associated inhibitor of apoptosis 1): Diap1<RNAi.hs> (heat sensitive) PMID:15150408; Diap1<4> PMID:16880123
- l(3)S095414: l(3)S095414<S095414> (recessive) PMID:9409831
- not: not<S008913> (recessive) PMID:11182084; not<02069> (recessive) PMID:11182084; not<02069> (recessive) PMID:7857635; 2 more
- l(3)S041316a: l(3)S041316a<S041316a> (recessive) PMID:9409831
- l(1)TK218: l(1)TK218<1> (recessive) PMID:1516819
- l(3)S133501b: l(3)S133501b<S133501b> (recessive) PMID:9409831
- Prim2: Prim2<T2> (recessive) PMID:10581285
- l(1)G0166: l(1)G0166<G0166>
- l(2)k04301a: l(2)k04301a<k04301a> PMID:8224829
- l(3)S084015b: l(3)S084015b<S084015b> (recessive) PMID:9409831
- Vap33: Vap33<Δ31> PMID:24271015
- mod(mdg4): mod(mdg4)<neo129> (recessive) PMID:9491892; mod(mdg4)<neo129> (recessive, heat sensitive) PMID:10790390
- Lam: Lam<P> PMID:15996653
- fliI: fliI<22> (recessive) PMID:2499512
- dom: dom<k08108>; dom<k08108> (recessive) PMID:11262242; dom<2> (recessive) PMID:11262242; 6 more
- pad: pad<4> PMID:16216235; pad<2> PMID:16216235; pad<3> PMID:16216235
- MESK2: MESK2<k05623> (recessive) PMID:9491068
- Eaat1: Eaat1<hypo> PMID:31318331
- corto: corto<448> PMID:9463384; corto<420> PMID:9463384
- l(4)102CDp: l(4)102CDp<1> (recessive); l(4)102CDp<1> (recessive) PMID:4208793
- tws: tws<60> (recessive) PMID:14980226; tws<j11C8> (recessive) PMID:14973271; tws<aar-1> (recessive) PMID:8505381; 6 more
- Sos: Sos<e4G> (recessive) PMID:1934068; Sos<e2H> (recessive) PMID:1934068
- trx: trx<Z16> (recessive) PMID:10224264
- Spn27A: Spn27A<ex32> (partially) PMID:12456640; Spn27A<1> (recessive) PMID:12408809
- feo: feo<14>; feo<9> (recessive); feo<EA86> (recessive) PMID:2499512
- Trf2: Trf2<G0039> PMID:17948312
- l(3)S047418: l(3)S047418<S047418> (recessive) PMID:9409831
- gfzf: gfzf<1> PMID:3095179; gfzf<3> PMID:3095179; gfzf<2> PMID:3095179
- l(3)S079311b (lethal (3) S079311b): l(3)S079311b<S079311b> (recessive) PMID:9409831
- pnt: pnt<1208> (recessive) PMID:8244007; pnt<S099812> (recessive) PMID:9409831; pnt<S099812> (recessive) PMID:9409832
- sky: sky<2> (recessive) PMID:21458671
- l(3)R142: l(3)R142<1> PMID:825718
- l(3)S080707a: l(3)S080707a<S080707a> (recessive) PMID:9409831
- l(3)S147410: l(3)S147410<S147410> (recessive) PMID:9409831
- Trpm (Transient receptor potential cation channel, subfamily M): Trpm<1> (recessive) PMID:20463899; Trpm<2> (recessive) PMID:20463899
- l(2)23AB2: l(2)23AB2<T29> PMID:8001779; l(2)23AB2<56.12> PMID:8001779; l(2)23AB2<T21> PMID:8001779; 1 more
- l(3)S082908a: l(3)S082908a<S082908a> (recessive) PMID:9409831
- Klc: Klc<59A> (recessive) PMID:9548722
- l(1)G0179: l(1)G0179<G0179>
- msps: msps<P> PMID:15775959
- l(3)S028113: l(3)S028113<S028113> (recessive) PMID:9409831
- hfw: hfw<7>
- l(2)gd1: l(2)gd1<1>; l(2)gd1<1> (recessive) PMID:4994924
- Nin: Nin<null.R> PMID:30626718
- hep: hep<r75> PMID:15766749; hep<G0107>; hep<699> (recessive) PMID:16888342; 1 more
- wapl: wapl<AG> (recessive) PMID:23034634; wapl<1> (recessive) PMID:3928431
- fu: fu<1> (recessive) PMID:2499512; fu<41> (recessive) PMID:3118195; fu<40> PMID:28305630; 2 more
- l(1)1Ca: l(1)1Ca<5>; l(1)1Ca<5> (recessive) PMID:2503417
- l(3)S071615: l(3)S071615<S071615> (recessive) PMID:9409831
- C1GalTA (Core 1 Galactosyltransferase A): C1GalTA<30.1> (recessive) PMID:18985719
- l(2)k07822: l(2)k07822<k07822> (recessive) PMID:9491068
- dlg1: dlg1<12> (recessive) PMID:7946331; dlg1<12> (recessive) PMID:8987744; dlg1<18> (recessive) PMID:2471660; 8 more
- Grip91: Grip91<2> (recessive) PMID:11124805; Grip91<G0122>
- caboose: caboose<fg> (recessive) PMID:11342381
- uncl (uncoordinated-like): uncl<1>; uncl<4>; uncl<5>
- eff (effete): eff<Δ112> (recessive) PMID:9106658
- pzg: pzg<7.1> (recessive) PMID:15292401
- Hcf: Hcf<HR1> PMID:22174740
- l(4)102EFf: l(4)102EFf<1> (recessive) PMID:4208793; l(4)102EFf<1> (recessive); l(4)102EFf<4> (recessive) PMID:4208793; 13 more
- Klp61F (Kinesin-like protein at 61F): Klp61F<07012> (recessive) PMID:19800237
- l(3)S089004: l(3)S089004<S089004> (recessive) PMID:9409831
- Alg3: Alg3<tid4> (recessive)
- l(3)S082901: l(3)S082901<S082901> (recessive) PMID:9409831
- Slbp: Slbp<15> PMID:16495235
- l(3)S087217b: l(3)S087217b<S087217b> (recessive) PMID:9409831
- Mbs: Mbs<S005331> (recessive) PMID:9409831
- Orc3: Orc3<vr6.6> (recessive) PMID:10402192; Orc3<lE344> (recessive) PMID:10402192; Orc3<vr6.35> (recessive) PMID:10402192; 2 more
- Fas2: Fas2<G0480>; Fas2<G0032>
- MED24: MED24<1> PMID:20063412
- tsr: tsr<ntf> PMID:11175754; tsr<1> PMID:11175754
- crol: crol<04418> (recessive) PMID:9521911
- l(3)R45: l(3)R45<1> PMID:825718
- Tom70: Tom70<miniGAL4Δ> PMID:32356556
- l(3)S007934: l(3)S007934<S036302> (recessive) PMID:9409831
- Cam (Calmodulin): Cam<7> (recessive) PMID:9409836; Cam<352> PMID:14668380
- l(1)G0268: l(1)G0268<G0268>
- mtd: mtd<MI02920-TG4.0> PMID:31785787
- pins: pins<193> (recessive) PMID:10875939; pins<179> (recessive) PMID:10875939; pins<83> (recessive) PMID:10875939
- wap: wap<2> (recessive, heat sensitive); wap<1> (recessive); wap<3> (recessive)
- Synd: Synd<19R> PMID:19059483; Synd<1d> PMID:19059483
- neur: neur<11> (somatic clone) PMID:11344304
- rad50: rad50<Δ5.1> (recessive) PMID:15296753; rad50<EP1>
- eg: eg<T6> (recessive) PMID:9425141; eg<P289> (recessive) PMID:9425141
- lt: lt<13> (recessive) PMID:823073; lt<12> (recessive) PMID:823073
- l(3)R15: l(3)R15<1> (recessive) PMID:825718
- arm: arm<F1α> (recessive) PMID:12636921; arm<8> PMID:1879348; arm<8> (heat sensitive) PMID:2261639
- Neto: Neto<109> PMID:22499592
- msn: msn<03349> PMID:12467587
- l(3)82Eb: l(3)82Eb<T10> (recessive, heat sensitive)
- l(4)102CDe: l(4)102CDe<7> (recessive) PMID:4208793; l(4)102CDe<2> (recessive) PMID:4208793; l(4)102CDe<2> (recessive); 11 more
- Ost: Ost<unspecified> (recessive) PMID:9136017; Ost<2L-32> (recessive) PMID:9136017
- bi: bi<G0038>; bi<D4> (recessive) PMID:8492800; bi<omb-282> (recessive) PMID:8632795; 6 more
- HDAC3: HDAC3<N> PMID:18454196
- l(3)S133610: l(3)S133610<S133610> (recessive) PMID:9409831
- Gcn5: Gcn5<E333st> PMID:29768408
- l(1)TK103: l(1)TK103<1> (recessive) PMID:1516819
- vtd: vtd<80Fh-36> (recessive) PMID:11254125; vtd<80Fh-35> (recessive) PMID:11254125
- PolE1: PolE1<pl10R> (recessive) PMID:17114940
- Orc1: Orc1<hs.PA> PMID:10228158
- spas: spas<5.75> PMID:15562320; spas<5.75> PMID:20154342
- fwe: fwe<DB25> PMID:19737521
- Met: Met<27> PMID:16204218
- Pearl: Pearl<1>
- Dp: Dp<a1> (recessive) PMID:9271122; Dp<a4> (recessive) PMID:9271122; Dp<a3> (recessive) PMID:9271122; 1 more
- l(3)R33: l(3)R33<1> PMID:825718
- l(3)S132312: l(3)S132312<S132312> (recessive) PMID:9409831
- l(3)R78: l(3)R78<1> PMID:825718
- l(1)G0135: l(1)G0135<G0135>
- wdb: wdb<12-1> (recessive) PMID:18663356
- pygo: pygo<EP1076> PMID:12015286
- l(1)TK234: l(1)TK234<1> (recessive) PMID:1516819
- db: db<L17> (male) PMID:2118870; db<e25> (male) PMID:2118870; db<1> PMID:2118870; 1 more
- drk: drk<k13809> (recessive) PMID:9491068
- crb (crumbs): crb<S010409> (recessive)
- l(3)S085301: l(3)S085301<S085301> (recessive) PMID:9409831
- l(3)S073615: l(3)S073615<S073615> (recessive) PMID:9409831

Further genes annotated to more specific terms (30):
Cad96Ca, caz, CIA30, Det, Dmtn, ecd, Fbxl7, Flacc, FoxP, fru, hop, Khc, MED15, MED19, MESR4, NAT1, Nrd1, pasha, pcm, PolE2, ptc, Ptpa, RanGAP, Rpt1, Set2,
sicily, SMC6, step, Usp5, Utx

Phenotype: some die during pupal stage
A phenotype of a population that is the death of a significant proportion of animals in that population during the pupal stage.
Identifier: FBcv:0002039
Parent terms: is a some die during P-stage
Child terms with annotated genes: majority die during pupal stage (33)
